# NOTO (notochord homeobox)

Organism: Homo sapiens
Source: ChEA3 tissue library, colon
Content: genes co-expressed with the factor in samples of this tissue

Co-expressed genes (300):
WNT9B, RP11-488C13.1, HSD17B13, FBXL9P, TMPRSS11BNL, EGFEM1P, INSYN1, RP11-229P13.2, RP11-551L14.4, HMGB1P8, IHO1, RP11-382D8.5, MRO, IZUMO2, CATIP, RP11-492D6.3, MRPS17P1, ACKR2, ABHD1, RAB42, RP11-339B9.1, AC010287.1, RP11-51L5.5, DDX25, MTND4P30,
KB-1980E6.2, ZNF483, RP11-231P20.6, ISLR2, RP11-111M22.2, RP11-680E19.1, SPMIP8, CTD-2207O23.12, FRG1FP, TCEANC, CLUL1, GPLD1, TMEM267, KCTD19, CCNL1, FAM178B, C1orf167, SPATA7, UNC79, RP11-1396O13.14, SCN2B, EIF5AP2, RP11-567B20.1, MTND2P25, KRTAP22-1,
RP11-463J7.1, RP11-483E23.9, RP11-758B24.1, ELOCP9, RP11-439I14.3, RP11-61K20.1, CSTL1, TCEANC2, RP11-617O8.1, CTD-3035D6.1, TRAPPC2P5, MTCYBP6, PRR23C, SEPTIN14, TMEM233, RP11-266I3.7, RIMKLBP1, TPO, AC016712.1, AC097499.2, SANBR, FMO9P, NICN1, UBE2V1P12, RP11-1058G23.1,
USP9YP36, RP1-298M8.1, USP9YP12, RPS27P5, RP11-105L10.1, AC006390.4, KRTAP19-6, SNTG1, FBXO47, RP11-598G2.1, CCDC158, ANKS1B, PTGIR, RP11-529J17.5, NEK5, SGSM1, CYP2A7, MYO15A, ANKRD34A, FCF1P9, AF254982.2, TCAM1P, RP11-463J7.3, DDO, EIF1P3,
OR4N4, RP11-782E2.2, RP11-107P7.2, DBP, RP11-529A4.10, GS1-69O6.1, RP11-810F22.1, RP11-93B21.1, RP11-481K16.2, RP11-561G1.3, AC009161.1, RP4-724P12.2, KRTAP25-1, MTHFD2P2, RP11-118G23.4, RP11-478L17.1, CTD-2537L20.1, RP3-433G13.1, RPL37P21, RP11-536P16.8, RP11-598F17.2, RP3-380C13.2, RP1-197J16.2, RP11-406A20.5, OR5J7P,
RP1-73A14.2, RP11-586K12.5, NDUFA5P7, FAM90A21P, CTD-2060F24.1, TRMT112P5, TAAR7P, GS1-115M3.4, RP13-177J6.1, RP13-177J6.2, AC007274.2, LINC03052, RBMY3AP, RP11-473E1.1, H2ACP1, RP13-146A14.1, RP4-655L22.5, RP6-166C19.22, CTC-258N23.3, GU182354.5, AB019438.66, AC004866.1, AC005042.1, AC005176.1, AC005176.3,
AC006133.3, AC006499.9, AC007274.5, AC007322.5, AC008622.1, AC008641.1, AC009121.1, AC010154.2, AC010518.3, AC011380.1, AC012363.1, AC015818.6, AC016734.1, AC018902.1, AC022210.1, AC023274.4, AC026449.1, AC055866.1, AC063956.1, AC063956.2, AC069157.1, AC069499.1, AC073130.2, AC097463.2, AC098784.1,
AC104581.1, AC105009.1, AC137675.1, AF196972.10, AL049872.1, AL135842.1, AL138751.1, AL158839.1, AL162426.1, AL356135.1, AP000350.8, AP001888.1, BTG4P1, CDY12P, CDY13P, CDY15P, CDY8P, CH17-184J24.2, CH17-184J24.3, CH17-184J24.4, CH17-184J24.5, CH17-220P3.1, CH17-220P3.2, CH17-220P3.3, CH17-223I5.7,
CR759815.1, CR847794.1, CT476828.1, CT476828.10, CT476828.12, CT476828.13, CT476828.14, CT476828.15, CT476828.16, CT476828.17, CT476828.18, CT476828.19, CT476828.2, CT476828.23, CT476828.24, CT476828.25, CT476828.3, CT476828.4, CT476828.6, CT476828.7, CT476828.8, CT476828.9, CTA-125H2.3, CTD-2057D4.2, CTD-2151L9.2,
CTD-2194M22.1, CTD-2526L21.2, CTD-3093M3.1, CYP3A137P, CYP3A54P, DEFB105B, DEFB113, DNAJC19P2, FAM90A22, GNG5P1, GPM6BP1, GPM6BP2, GPM6BP3, GU182338.2, GU182339.6, GU182343.5, GU182351.11, GU182354.3, GU182358.3, HLA-DQB3, HLA-N, HPRT1P3, HSFY7P, HSFY8P, IGHD1-1,
IGHD1-14, IGHD1-20, IGHD1-26, IGHD1-7, IGHD1OR15-1A, IGHD1OR15-1B, IGHD2-21, IGHD2OR15-2A, IGHD2OR15-2B, IGHD3OR15-3A, IGHD3OR15-3B, IGHD4-11, IGHD4-17, IGHD4-23, IGHD4-4, IGHD4OR15-4A, IGHD4OR15-4B, IGHD5-12, IGHD5-18, IGHD5-24, IGHD5-5, IGHD5OR15-5A, IGHD5OR15-5B, IGHD6-13, IGHD6-19,
IGHD6-25, IGHD6-6, IGHD7-27, IGHV1OR16-2, IGHVII-1-1, IGHVII-15-1, IGHVII-46-1, IGHVII-49-1, IGHVII-62-1, IGHVII-67-1, IGHVIII-22-2, IGHVIII-25-1, IGHVIII-26-1, IGHVIII-5-2, IGHVIII-67-2, IGHVIII-67-3, IGKV3-34, IGKV3D-34, IGLV3-31, KRT18P53, KRTAP19-10P, KRTAP19-11P, KRTAP19-9P, KRTAP9-10P, MTCO1P44
